microRNA set: regulation of synaptic vesicle fusion to presynaptic active zone membrane (GO:0031630)
Species: Mus musculus
Database: miEAA, GO Annotations indirect mature

microRNAs (17):
- mmu-miR-124-3p
- mmu-miR-136-5p
- mmu-miR-1903
- mmu-miR-207
- mmu-miR-24-3p
- mmu-miR-26a-5p
- mmu-miR-297a-5p
- mmu-miR-3102-3p
- mmu-miR-320-3p
- mmu-miR-324-3p
- mmu-miR-34b-5p
- mmu-miR-362-5p
- mmu-miR-7a-1-3p
- mmu-miR-7a-2-3p
- mmu-miR-7b-5p
- mmu-miR-878-3p
- mmu-miR-9-5p
